Relations of Homo sapiens THAP2 in curated interaction databases, through Pathway Commons

THAP2 interacts with CTNNBL1 (IntAct/BioGRID) [PMID 26186194, 28514442, 33961781]; DNAJB8 (IntAct/BioGRID) [PMID 26186194, 28514442, 33961781]; DVL2 (BioGRID) [PMID 34299191]; FAM76B (BioGRID) [PMID 33961781]; HCFC1 (IntAct/BioGRID) [PMID 26186194, 28514442, 33961781]; HCFC2 (IntAct/BioGRID) [PMID 26186194, 28514442, 33961781]; HNF4A (BIND) [PMID 14988562]; NR3C1 (BioGRID) [PMID 31182584]; OGT (IntAct/BioGRID) [PMID 28514442, 33961781]; PTPN12 (BIND/IntAct/BioGRID) [PMID 15231748]; TRIM71 (IntAct/BioGRID) [PMID 26186194, 28514442, 33961781]; VANGL1 (IntAct/BioGRID) [PMID 21988832].